Gene list: decreased b cell apoptosis
Species: Mus musculus (genes given as human orthologs)
Database: Harmonizome dataset MPO Gene-Phenotype Associations
Description: reduction in the timing or the number of B cells undergoing programmed cell death (Mammalian Phenotype Ontology, MP_0008783)
Link: http://www.informatics.jax.org/searches/Phat.cgi?id=MP:0008783
Set type: phenotype
Association: gene-phenotype associations from phenotyping studies of knockout mice
Measurement: association by various assays depending on phenotype

Genes (10):
S1PR2, DUSP4, BCL2L11, FAS, BIRC3, BMF, CXCR4, PTPN22, FCGR2B, SMAD3
